PIP metabolism
Mus musculus, MouseCyc, ConsensusPathDB

Genes (55):
Pi4k2b, Pik3c2g, Pi4k2a, Pip4k2b, Pip5k1c, Plcb1, Fig4, Inpp4a, Pik3r6, Pi4ka, Pip4p1, Pip4p2, Plcd3, Synj1, Pik3r2, Plcb2, Pi4kb, Plch1, Ocrl, Pik3cb, Pik3r4, Pik3ip1, Mtmr14, Plcd1, Mtmr3,
Pik3ca, Pik3r5, Plcz1, Pik3c2b, Pik3cd, Pik3cg, Plcg2, Plcb3, Pip4k2a, Inpp5b, Plcg1, ENSMUSG00000028698, Pten, Plce1, Inpp5e, ENSMUSG00000111826, Pik3r1, Synj2, Plcd4, Tpte, Pik3c2a, Sacm1l, Plch2, Pik3c3, Pip5k1b,
Pip5k1a, Cdipt, Inpp4b, Pikfyve, Pip4k2c
